# NONMMUG039149

Organism: Mus musculus
Source: miEAA, NPInter mature

microRNAs (12):
mmu-miR-146a-5p, mmu-miR-146b-5p, mmu-miR-183-5p, mmu-miR-24-3p, mmu-miR-31-5p, mmu-miR-320-3p, mmu-miR-365-3p, mmu-miR-378a-3p, mmu-miR-488-3p, mmu-miR-495-3p, mmu-miR-6369, mmu-miR-7220-3p
